Gene list: gamma-delta T cell activation
Species: Homo sapiens
Database: Harmonizome dataset GO Biological Process Annotations 2023
Description: The change in morphology and behavior of a gamma-delta T cell resulting from exposure to a mitogen, cytokine, chemokine, cellular ligand, or an antigen for which it is specific. (Gene Ontology, GO_0046629)
Link: http://amigo.geneontology.org/amigo/term/GO_0046629
Set type: biological process
Association: gene-biological process associations from curated gene annotations
Measurement: association by literature curation

Genes (13):
CD247 CD3E CD3G CXADR ITK JAML MICA MICB SOX13 TCF7 TRDC TRGC1 TRGC2
